NEURODEVELOPMENTAL DISORDER
Homo sapiens, Enrichr library ClinVar 2025

Set type: genes associated with a disease
Resource: https://www.ncbi.nlm.nih.gov/clinvar/

Genes (263):
WDFY3, AGA, IGHMBP2, TLK1, SMARCA4, DSCAM, ENTHD1, KCNN2, GABBR2, TARS2, SETD1B, TBC1D2B, ADNP, USP27X, NOVA2, WASF1, EEF1D, EFTUD2, DOCK3, ST20-MTHFS, EXOC7, ASL, DHPS, AGO1, KCNA3,
LNPK, SPOP, SETD1A, ZNF142, PTPN11, DNMT3A, JMJD7-PLA2G4B, GRIN2B, INTS8, ZMIZ1, RAB43, SVBP, TRAPPC10, MAGEL2, HNRNPH1, KCNQ3, CUX1, MAP1B, GPRIN1, TAC4, BPTF, SHANK2, AGO2, SPTBN4, RERE,
ATP2B1, SLC4A10, DIP2C, MYT1L, SRCAP, NR4A2, FRMD5, ANK2, SETD5, SMARCC2, NRCAM, DYRK1A, ZMYM2, TRAPPC4, NBAS, DOHH, INTS11, PPT1, GRIA2, GEMIN4, TMEM147, NBEA, IFT172, NARS1, GRM7,
CHKA, MECP2, DICER1, MORC2, WDR45B, PTPN4, BRWD3, TIAM1, SHMT2, TMEM70, SNX14, GRIK5, ARSA, KDM6A, SLC9A7, DDX3X, CREBBP, UBE3C, CTNNB1, PIGA, MEF2C, ZSWIM6, TNR, TMX2, CACNA1B,
UBE3A, KCND2, TCF7L2, AFG2B, STXBP1, FRA10AC1, HECW2, TUBA1A, NT5C2, UBAP2L, POLR2A, WARS1, ASXL3, BRAT1, SHANK3, DHX30, MICU1, GRIA4, UNC13A, PACS1, PNPT1, SEC31A, SIRT4, CHD7, NR2F2,
KIAA0586, ZMYND11, NACC1, ITPR1, THUMPD1, PGAP1, DPH5, VARS1, PURA, CLDN5, PLA2G4B, SMARCA2, FOXG1, CHD8, TAF8, NSRP1, DYNC1H1, EXOC8, SPOUT1, PAX5, KCNT1, TAOK1, GRIN2A, SRSF1, EIF5AL1,
COL5A1, KMT2C, CLCN3, GEMIN5, INTS1, RALGAPA1, TPO, CDC42, IRF2BPL, ITIH6, H3-3B, PCDH12, KMT2A, WBP4, HNRNPH2, FBXO11, PIGK, TFE3, EMC10, AAAS, CSNK2B, TBCK, WARS2, CAMK2B, CC2D2A,
SCAF4, HDAC4, KDM6B, PLAA, KMT2E, MTM1, KAT6B, CBL, KAT5, SNAP25, GNB2, GAD1, TLK2, SCN8A, GATA3, ALPK3, DHX37, NAA10, CPSF3, UPF3B, JMJD1C, NTNG2, SHQ1, ADCY5, NAA15,
MAPK8IP3, SATB2, ADARB1, GNB1, SARS1, CD99L2, RPE65, SCN1A, CCDC15, DLL1, AFG2A, GRIPAP1, TMEM222, GNAO1, CUL3, SCAMP4, NCOA3, VAMP2, SMARCA1, PCDH10, GNAI1, KCNA2, NKX2-1, SLC6A1, MED13L,
FOXP3, FLVCR1, TBR1, NCDN, LMBRD2, KLF7, USP9X, PRUNE1, SUPT16H, ZFHX3, CELF4, MED12, MAGI1, TRPM3, TRAPPC6B, KCNQ2, SMPD4, HPDL, H1-4, FCSK, MADD, POGZ, AP4S1, COL11A1, TTC5,
SFXN3, ADAT3, ETF1, KCNH1, NSD1, NFASC, ARHGEF2, KAT6A, KDM2A, ZNF292, CACNA1C, EIF3F, EBF3
